nucleotide binding
Bos taurus, Gene Ontology annotations

Binding to a nucleotide, any compound consisting of a nucleoside that is esterified with (ortho)phosphate or an oligophosphate at any hydroxyl group on the ribose or deoxyribose.

Identifier: GO:0000166
Parent terms: is a nucleoside phosphate binding; is a heterocyclic compound binding
Child terms with annotated genes: methyl-CpG binding (16); methyl-CpNpG binding (1); purine nucleotide binding (1671); pyrimidine nucleotide binding (2); cyclic nucleotide binding (25); ribonucleotide binding (1601); flavin adenine dinucleotide binding (82)
Aspect: molecular function
Further genes annotated only to more specific terms: 1094
Evidence codes: IBA biological aspect of ancestor; IEA electronic annotation; ISS sequence or structural similarity

Genes annotated directly (4):
- APLF (aprataxin and PNKP like factor): enables, ISS
- CHD1L (chromodomain helicase DNA binding protein 1 like): enables, IEA; ISS; IBA
- IMPDH2 (inosine monophosphate dehydrogenase 2): enables, IEA; ISS
- ORC4 (origin recognition complex subunit 4): enables, ISS

Genes annotated directly: enables, IEA (682):
NEK5, EPHA2, NT5C1B, ABCD2, GMPS, NLRX1, INSRR, KIF2B, PTK2B, DDX20, PRKG2, ACVR1C, ERBB4, ATP2C2, ATP9A, ABCC13, TTBK1, CAMK1, PIP5K1A, YARS1, PDGFRA, SBK2, TJP1, ATP2A2, A0AAA9TJD5,
TDRD9, LOC516849, ARAF, AURKB, MAPK15, DDX54, DLG3, ABL1, MAP2K5, HLTF, DLG5, ATP8A1, SMARCA5, ABCB11, DHX37, CDK15, KIF25, DHX34, ZRANB3, KIF5A, LOC536660, ROS1, AKT3, MAPK12, HUNK,
LOC112441635, BMPR2, MCCC1, CDC42BPA, MARK3, CDC42BPG, SRC, MAP3K10, EIF2AK1, MYLK4, STK17B, BLVRA, DLG2, SRPK2, IARS2, DDX53, CSNK1G3, DDX5, RTEL1, KIFC2, BRIP1, RIMKLA, ATP13A2, DDX18, MYLK,
DYRK1B, PALS2, SMARCA4, INSR, DLG4, ERBB2, DYRK1A, F1N4G9, DARS2, TNNI3K, CDK19, DHX29, ATP10D, ABCB7, RAD51, ABCD3, DDX49, CILK1, CFTR, YES1, CDK16, CDK17, MAP4K2, RAD54L, STK38L,
NEK4, LATS2, EPHB3, PLK5, NOD1, ABL2, PLK3, KIF15, MAP2K2, ABCC6, ABCA3, DDX56, TARS1, ABCC11, ABCG4, TXK, PAK3, SNRNP200, QARS1, DDX59, G3MX00, RPS6KA3, CDK10, TSSK2, ABCC3,
CDK14, ATP13A5, KIF16B, TBK1, OXSR1, NTRK2, PIP4K2A, PKN3, DHX58, LOC509854, FES, KIF2C, NARS1, LMTK3, STK35, AARSD1, MARS1, LOC521568, WRN, LOC515333, EPRS1, HELQ, DDX21, FER, MAP2K1,
PARS2, DHX30, ULK3, GARS1, CDC42BPB, TAOK1, LMTK2, CARS2, CASK, MAP3K9, MAPK13, KIF5B, ROCK1, ATRX, KIF3A, NT5E, ACACA, CHD2, KIF9, MAP3K11, DLG1, DMPK, LYN, MTREX, RECQL4,
CDKL4, EPHA1, MOK, KIF7, ABCB8, PRKCG, TEP1, NLRC5, MAPK3, ATP12A, HASPIN, ABCA1, LOC100848700, MAP3K6, LOC112446470, PKN2, PRKCI, CHD8, JAK3, ABCF2, PAK6, CARD14, DHX32, TLK1, RPS6KA2,
CSNK2A2, TSSK1, NEK6, NLRP5, PTK6, TJP3, NLRP6, MAK, DCLK2, GSK3A, CDK20, FARSA, LOC107131273, MAP2K4, MKNK1, ABCE1, PTK2, KIF13A, DDX27, NT5C1A, SUCLA2, PKMYT1, PDIK1L, AURKC, KIF4A,
SARS2, STK32B, PRKCA, PIM2, DHX40, WEE2, MOS, ABCG8, RPS6KA4, DDX19B, ATP8B2, LOC100847574, GRK6, ABCD4, CAMKK2, JAK2, TTBK2, MAGI2, TESK2, GSK3B, STK36, BRAF, ATP13A4, MARS2, DYRK2,
PRKCH, CAMK4, TGFBR2, SIK3, LOC505773, NEK10, GFOD2, DDX39A, CLK1, TARS3, MYO3B, ERCC6, LMTK1, LOC520016, NAIP, DDX43, ACVR1, JAK1, PHKG1, IFIH1, TAOK2, MET, MAP3K15, DDX10, HELLS,
LOC101906567, NIM1K, KIF17, DYRK3, KIF26A, MPP2, EARS2, PIP4K2B, KIF21A, DDX41, NUAK1, PIKFYVE, DHX9, RET, PDGFRB, MAPK7, CDKL3, HIPK4, PAK4, POLD1, BRSK2, MAP4K4, SBK3, FLT1, FGR,
LOC101905399, ABCD1, ABCA13, KIF3B, PRKCD, CHD1, LRRK2, IARS1, DDX23, MAP3K4, KIF1A, NUAK2, KIF13B, HFM1, DDX3Y, CSF1R, TLK2, AARS2, RAD54L2, BMX, STK32A, STK26, STK3, MAP2K3, RPS6KA6,
LOC132342101, LOC523126, DHX57, PAK5, TJP2, SYK, POLR2D, DDX51, ABCA16, ATP2B4, PRKD3, CDK3, KALRN, FARS2, HIPK1, ATP7A, NTRK3, PIP5K1C, KIF20B, EPHA7, NLRP13, CHD4, ATP8B1, DCLK3, DDR1,
DDX55, CDK5, A0AAA9TSS4, ABCC8, RECQL, CIITA, FLT3, DHX16, ATP2C1, STK11, AARS1, BLM, ATP13A1, TSSK4, ABCC10, LOC107131271, RIPK3, ATP10B, EIF4A2, MYLK3, CLK4, PIM3, RARS2, MKNK2, KIF12,
DHX33, PCCA, SPEG, NLRP12, LARS2, TTF2, CRCP, PLK2, ADSS2, KIF18A, PRKAA1, FGFR1, ROCK2, RECQL5, KARS1, CAMK2A, KIF24, ATP1A4, MAPK4, LOC613515, WARS2, MAGI3, A0AAA9RZ86, YARS2, SRPK3,
TWNK, VARS2, MAPK1, DMC1, NTRK1, GRK7, CDK9, RIGI, ABCC12, MINK1, STK17A, DDX46, DDX42, ATP8B4, MARK2, ATP13A3, CDK8, TNK2, MAP3K1, MAP4K5, ABCG2, SLK, PRKCQ, LOC618733, INO80,
STK10, SRMS, TYRO3, CLK2, LOC100138998, LOC528412, KIF21B, DDX4, TNK1, ATP7B, PINK1, MYO3A, NEK1, AXL, NLRP14, KIF27, KIF6, ABCA9, KIF1B, FGFR2, EP400, DHDH, DAPK3, TYK2, ABCA10,
MARK4, POLA1, NLRC4, NLRP9, DARS1, FGFR3, PALS1, RRM1, LARS1, KIF23, A0A3Q1MRD1, DHX8, ATP1A1, ABCC9, ATP2B1, SGK3, DICER1, ROR2, EPHB1, DDX24, BMPR1B, EIF2AK4, TIE1, MPP3, CDK6,
CHD9, STK24, CENPE, SGK2, KIF19, LOC112441535, TSSK6, MRPL39, CDK18, CARS1, FGFR4, KIF2A, ATP2A3, PRKD2, TARS2, ABCA14, ATP11B, BTAF1, MAGI1, DDX6, PRKAA2, ATP2A1, SRPK1, EPHB2, ATP9B,
MST1R, LIMK2, ALK, ITK, ABCA2, DDX11, MAPK14, MAP3K21, ABCC5, CAMK2G, MELK, KIFC3, LOC100337076, CDKL5, KIFC1, DHX15, PRKCZ, RPS6KB2, ATP11C, CHD3, EIF2AK2, MTERF4, BUB1, ABCA12, ABCF1,
RPS6KA1, ULK1, IGF1R, DDX25, MAP3K5, KIF1C, HIPK3, CSNK1E, SARS1, RIPK4, ABCA7, POLE, IMPDH1, LCK, ABCF3, GRK4, SIK2, DAPK2, KIF18B, AKT2, MAPK6, MATK, ATP8B3, FANCM, HIPK2,
NLRP8, BLK, MPP4, NEK3, SRCAP, ABCG5, EPHA4, TRANK1, EPHB4, CHEK1, NLK, MAP3K2, EPHA6, ACACB, CDC7, PIP4K2C, ERCC6L2, DCLK1, EXOSC10, EPHA3, ABCG1, ACVRL1, TAP1, CPS1, DDX50,
CDKL1, RARS1, ACVR1B, MERTK, SKIC2, LOC107131247, IRAK1, LOC101902435, LOC100296627, CSNK1G2, KIF14, DDX31, BMPR1A, PAK2, NLRP1, CAMK1D, SIK1, STARD9, CAMK1G, ZAP70, CARNS1, ATP4A, KIF28, RMI1, SMARCA1,
CAMKK1, MAPKAPK2, LOC100299180, SMARCA2, FLT4, ATP1A2, CDKL2, YTHDC2, ABCB1, CDK12, MAP4K3, ATP8A2, LOC100337390, ATP2B2, MAP4K1, ABCB5, MAP3K14, GFOD1, ADSS1, ATP10A, WEE1, BTK, EPHA5, WARS1, DHX35,
CHD6, TSSK3, CHD7, NLRP7, ABCC2, ATP11A, F1MJ52, PRKD1, ABCA5, PDPK1, ATP1A3, TESK1, CIT, NEK8, DYRK4, TEC, IKBKE, AKT1, KIF11, RPS6KB1, KIF26B, PRKCE, BRSK1, DAPK1, LRGUK,
CHD5, CAD, POLQ, FRK, A0AAA9TZ11, DDX17, DALRD3, RPS6KA5, MARK1, EGFR, VARS1, ABCB9, RAD51C, FARSB, KIF5C, MUSK, ABCB4, NEK7, PIP5K1B, KDR, EPHA8, CDK7, LIMK1, MAP3K19, HCK,
TAP2, ABCB6, NLRC3, MAPK11, A0ABI0P3N8, REV3L, ABCA6

Shown not to apply (1):
- TRIB2 (tribbles pseudokinase 2): enables, ISS
